TMEM33 (Homo sapiens): relations recorded in curated interaction databases

TMEM33 interacts with AAR2 (BioGRID) [PMID 28515276]; ABCC1 (BioGRID) [PMID 26344197]; ACE2 (BioGRID) [PMID 34709727, 36057605]; ACTR3B (IntAct) [PMID 17353931]; ADIPOR2 (BioGRID) [PMID 35993436]; ADRB2 (BioGRID) [PMID 23798571]; AGO1 (IntAct) [PMID 17932509]; AGO2 (IntAct) [PMID 17932509]; AKAP1 (BioGRID) [PMID 34079125]; ANG (IntAct) [PMID 28777577]; APP (IntAct) [PMID 30664241]; AXL (IntAct/BioGRID) [PMID 35384245]; BCKDK (IntAct/BioGRID) [PMID 32707033]; BET1 (IntAct/BioGRID) [PMID 29568061]; BIRC3 (BioGRID) [PMID 30948266]; BMI1 (IntAct) [PMID 34316702]; BRAF (IntAct/BioGRID) [PMID 31980649]; BRF2 (IntAct/BioGRID) [PMID 17353931]; BTF3 (BioGRID) [PMID 33644029]; CANX (BioGRID) [PMID 35271311]; CAV2 (IntAct/BioGRID) [PMID 31980649]; CCDC47 (BioGRID) [PMID 35271311]; CCNF (BioGRID) [PMID 36114006]; CDC34 (BioGRID) [PMID 29564676]; CDK7 (BioGRID) [PMID 36042349].
TMEM33 interacts with CDK9 (BioGRID) [PMID 26209609]; CFH (BioGRID) [PMID 34943047]; CFTR (IntAct/BioGRID) [PMID 26618866, 29924966, 31324722, 36012204]; CHMP4B (BioGRID) [PMID 31586073]; CIC (BioGRID) [PMID 29844126]; CIT (BioGRID) [PMID 31586073]; CLN3 (BioGRID) [PMID 23464991]; CLPP (BioGRID) [PMID 32628020]; COPB2 (BioGRID) [PMID 35271311]; CTCF (BioGRID) [PMID 30459231]; CUL3 (BioGRID) [PMID 35563538]; CUL4B (BioGRID) [PMID 28225217]; CYLD (BioGRID) [PMID 27591049]; DDOST (BioGRID) [PMID 35271311]; DDRGK1 (BioGRID) [PMID 32807901]; DNAJC18 (BioGRID) [PMID 33957083]; DNAJC5 (BioGRID) [PMID 33957083]; E2F3 (IntAct) [PMID 22157815]; EGLN3 (BioGRID) [PMID 26972000]; ELK1 (IntAct/BioGRID) [PMID 31980649]; ELOVL5 (BioGRID) [PMID 34079125]; EMC3 (BioGRID) [PMID 35271311]; ENG (IntAct/BioGRID) [PMID 31540324]; EPB41 (IntAct) [PMID 17353931]; ERBB2 (IntAct) [PMID 24189400].
TMEM33 interacts with ESR2 (BioGRID) [PMID 29509190]; ESRRB (BioGRID) [PMID 24189400]; FGFR3 (IntAct/BioGRID) [PMID 35384245]; FHIP1A (IntAct) [PMID 34882091]; FLT1 (IntAct/BioGRID) [PMID 35384245]; FLT3 (IntAct/BioGRID) [PMID 35384245]; FOXA1 (BioGRID) [PMID 30572598]; FSCN1 (BioGRID) [PMID 31298480]; FTSJ1 (IntAct) [PMID 17353931]; FZR1 (BioGRID) [PMID 33306668]; GNB2 (BioGRID) [PMID 37689310]; GOLT1B (BioGRID) [PMID 35271311]; H4C1 (BioGRID) [PMID 30804502]; H4C11 (BioGRID) [PMID 30804502]; H4C12 (BioGRID) [PMID 30804502]; H4C13 (BioGRID) [PMID 30804502]; H4C14 (BioGRID) [PMID 30804502]; H4C15 (BioGRID) [PMID 30804502]; H4C16 (BioGRID) [PMID 30804502]; H4C2 (BioGRID) [PMID 30804502]; H4C3 (BioGRID) [PMID 30804502]; H4C4 (BioGRID) [PMID 30804502]; H4C5 (BioGRID) [PMID 30804502]; H4C6 (BioGRID) [PMID 30804502]; H4C8 (BioGRID) [PMID 30804502].
TMEM33 interacts with H4C9 (BioGRID) [PMID 30804502]; HDAC1 (IntAct/BioGRID) [PMID 31980649]; HDLBP (BioGRID) [PMID 36244648]; HERC2 (BioGRID) [PMID 29511261]; HIF1A (BioGRID) [PMID 27320910]; HNF1A (BIND) [PMID 14988562]; HNF4A (BIND) [PMID 14988562]; HNRNPA1L2 (BioGRID) [PMID 33961781]; HNRNPH1 (BioGRID) [PMID 26760575]; HSPA8 (BioGRID) [PMID 32687490]; IFITM3 (IntAct/BioGRID) [PMID 30833792, 34709727]; IKBKE (IntAct) [PMID 17353931]; IL4I1 (BioGRID) [PMID 888800000487]; INS (BioGRID) [PMID 32457219]; ITFG1 (BioGRID) [PMID 25437307]; KCNK3 (IntAct) [PMID 36012204]; KIAA1549 (BioGRID) [PMID 31980649]; KIF14 (BioGRID) [PMID 31586073]; KIF20A (BioGRID) [PMID 31586073]; LGALS9 (BioGRID) [PMID 31995728]; LMBR1L (BioGRID) [PMID 31073040]; LMTK3 (IntAct/BioGRID) [PMID 35384245]; LRRC31 (BioGRID) [PMID 33005030]; LRRK2 (BioGRID) [PMID 31046837]; MAP1LC3B (BioGRID) [PMID 33545068].
TMEM33 interacts with MAP3K14 (IntAct/BioGRID) [PMID 31980649]; MAPK7 (IntAct/BioGRID) [PMID 31980649]; MAPT (IntAct) [PMID 35063084]; MARCHF4 (BioGRID) [PMID 32614325]; MCM2 (BioGRID) [PMID 25963833]; MMGT1 (BioGRID) [PMID 35271311]; MPHOSPH8 (IntAct/BioGRID) [PMID 26496610]; MTNR1A (IntAct/BioGRID/HPRD) [PMID 17215244, 26514267, 28298427]; MYC (IntAct/BioGRID) [PMID 17353931, 29467282, 36424410]; NCAPD3 (IntAct) [PMID 29028794]; NCLN (BioGRID) [PMID 35271311]; NDN (IntAct/BioGRID) [PMID 17353931]; NEDD8-MDP1 (BioGRID) [PMID 33961781]; NMRAL1 (BioGRID) [PMID 31796584]; NR2C2 (BioGRID) [PMID 30463901]; NTRK1 (BioGRID) [PMID 25921289]; NUP35 (BioGRID) [PMID 32344865]; PAK1 (IntAct/BioGRID) [PMID 31980649]; PANX1 (BioGRID) [PMID 34079125]; PEBP1 (IntAct/BioGRID) [PMID 31980649]; PEX3 (BioGRID) [PMID 34079125]; PGRMC1 (BioGRID) [PMID 35271311]; PHB1 (BioGRID) [PMID 27025967]; PHLDA3 (IntAct) [PMID 17353931]; PIH1D1 (BioGRID) [PMID 28515276].
TMEM33 interacts with PPP1CB (IntAct/BioGRID) [PMID 17353931]; PRKN (BioGRID) [PMID 35256949, 35509820]; PRPF8 (BioGRID) [PMID 28515276]; PSEN1 (IntAct/BioGRID) [PMID 25959826]; PSMD6 (IntAct) [PMID 17353931]; PTBP3 (IntAct) [PMID 22575643]; PTP4A3 (IntAct/BioGRID) [PMID 17353931]; PXN (IntAct/BioGRID) [PMID 31980649]; RAB5IF (IntAct) [PMID 17353931]; RAF1 (IntAct/BioGRID) [PMID 31980649, 36244648]; RB1CC1 (BioGRID) [PMID 34226595]; RECQL4 (BioGRID) [PMID 29229926]; REEP5 (BioGRID) [PMID 34079125]; RER1 (BioGRID) [PMID 35271311]; RHOA (IntAct/BioGRID) [PMID 31980649]; RNF113A (BioGRID) [PMID 35819319]; RNF185 (BioGRID) [PMID 32738194]; RNF26 (BioGRID) [PMID 32614325]; RNF4 (BioGRID) [PMID 29180619]; RNF5 (BioGRID) [PMID 32614325]; RPA1 (BioGRID) [PMID 24332808]; RPA2 (BioGRID) [PMID 24332808]; RPA3 (BioGRID) [PMID 24332808]; RPN1 (BioGRID) [PMID 34079125]; RPS14 (IntAct/BioGRID) [PMID 21988832].
TMEM33 interacts with RRP1B (IntAct) [PMID 20926688]; RUFY1 (BioGRID) [PMID 36282215]; SLC16A11 (IntAct) [PMID 28666119]; SLC29A2 (IntAct/BioGRID) [PMID 32296183]; SPRTN (BioGRID) [PMID 33567341]; STAU1 (BioGRID) [PMID 36232890]; SYVN1 (BioGRID) [PMID 31056421]; TBC1D32 (BioGRID) [PMID 32060556]; TCTN3 (IntAct/BioGRID) [PMID 26638075]; TIPARP (BioGRID) [PMID 35439318]; TMEM106B (BioGRID) [PMID 33545068]; TRIM25 (BioGRID) [PMID 29117863]; TRIM67 (BioGRID) [PMID 36215168]; TSC22D1 (IntAct) [PMID 17353931]; TUBA1A (IntAct/BioGRID) [PMID 29568061]; TULP3 (BioGRID) [PMID 33187986]; UBE2O (BioGRID) [PMID 36273042]; UBR5 (BioGRID) [PMID 31365120]; UFL1 (BioGRID) [PMID 32807901]; USP14 (BioGRID) [PMID 30425250]; USP19 (IntAct/BioGRID) [PMID 19615732]; VAPA (BioGRID) [PMID 35271311]; VAV1 (IntAct/BioGRID) [PMID 31980649]; VCP (BioGRID) [PMID 23383273]; VIRMA (BioGRID) [PMID 29507755].
TMEM33 interacts with WWOX (BioGRID) [PMID 30619736]; ZDHHC5 (IntAct) [PMID 31402609]; ZRANB1 (BioGRID) [PMID 35944360].